Organism: Danio rerio
Source: Gene Ontology annotations
Aspect: biological process
Evidence codes: IMP mutant phenotype

Genes annotated directly (1):
- ybx1 (Y box binding protein 1): acts upstream of or within, IMP PMID:24040511

Further genes annotated to more specific terms (3):
- rbmx (RNA binding motif protein X-linked)
- zgc:110045 (zgc:110045)
- srsf10a (serine and arginine rich splicing factor 10a)

GO term: negative regulation of mRNA processing
Any process that stops, prevents, or reduces the frequency, rate or extent of mRNA processing.
Identifier: GO:0050686
Synonyms: down regulation of mRNA processing; down-regulation of mRNA processing; downregulation of mRNA processing
Parent terms: is a regulation of mRNA processing; is a negative regulation of mRNA metabolic process
Regulates: negatively regulates mRNA processing
Child terms with annotated genes: negative regulation of mRNA splicing, via spliceosome (4)
